Organism: Homo sapiens
Source: Harmonizome dataset DisGeNET Gene-Phenotype Associations
Set type: phenotype
Association: gene-phenotype associations curated from genetic association studies
Measurement: genetic association by data aggregation from genome-wide association and other genetic association studies

Genes (36):
- ACLY (ATP citrate lyase)
- BSCL2 (BSCL2 lipid droplet biogenesis associated, seipin)
- CALCA (calcitonin related polypeptide alpha)
- CDX2 (caudal type homeobox 2)
- CHI3L1 (chitinase 3 like 1)
- CLEC11A (C-type lectin domain containing 11A)
- COL9A2 (collagen type IX alpha 2 chain)
- COMP (cartilage oligomeric matrix protein)
- CYP19A1 (cytochrome P450 family 19 subfamily A member 1)
- DPEP1 (dipeptidase 1)
- EDNRA (endothelin receptor type A)
- F11 (coagulation factor XI)
- FPR1 (formyl peptide receptor 1)
- GDF5 (growth differentiation factor 5)
- GLA (galactosidase alpha)
- IFNG (interferon gamma)
- IL10 (interleukin 10)
- IL13 (interleukin 13)
- IL6 (interleukin 6)
- IL7 (interleukin 7)
- MARCHF6 (membrane associated ring-CH-type finger 6)
- MMD (monocyte to macrophage differentiation associated)
- NGF (nerve growth factor)
- NHS (NHS actin remodeling regulator)
- NTRK1 (neurotrophic receptor tyrosine kinase 1)
- PCSK6 (proprotein convertase subtilisin/kexin type 6)
- PTCRA (pre T cell antigen receptor alpha)
- S100A12 (S100 calcium binding protein A12)
- SETD2 (SET domain containing 2, histone lysine methyltransferase)
- TAC1 (tachykinin precursor 1)
- TACR1 (tachykinin receptor 1)
- TNF (tumor necrosis factor)
- TRPV1 (transient receptor potential cation channel subfamily V member 1)
- VDR (vitamin D receptor)
- VEGFA (vascular endothelial growth factor A)
- ZNF410 (zinc finger protein 410)

Gene list: Knee Pain
Link: https://www.disgenet.org/browser/0/1/0/C0231749
